Organism: Mus musculus
Source: Gene Ontology annotations
Aspect: molecular function
Evidence codes: IBA biological aspect of ancestor; IDA direct assay; IEA electronic annotation; ISO sequence orthology

Genes annotated directly (5):
- Acad9 (acyl-Coenzyme A dehydrogenase family, member 9): enables, IEA; ISO
- Acadvl (acyl-Coenzyme A dehydrogenase, very long chain): enables, IEA; ISO
- Acad11 (acyl-Coenzyme A dehydrogenase family, member 11): enables, IEA; ISO
- Acadl: enables, IDA PMID:9861014; IEA; IBA; ISO
- Acadm (acyl-Coenzyme A dehydrogenase, medium chain): enables, IEA

GO term: long-chain fatty acyl-CoA dehydrogenase activity
Catalysis of the reaction: a long-chain 2,3-saturated fatty acyl-CoA + H+ + oxidized [electron-transfer flavoprotein] = a long-chain (2E)-enoyl-CoA + reduced [electron-transfer flavoprotein]. A long-chain fatty acid has an aliphatic tail containing 13 to 22 carbons.
Identifier: GO:0004466
Synonyms: long-chain-acyl-CoA dehydrogenase activity
Parent terms: is a acyl-CoA dehydrogenase activity
